Organism: Saccharomyces cerevisiae
Source: YeastEnrichr library GO Biological Process 2018
Set type: genes annotated to a Gene Ontology biological process

Genes (27):
- NBP35 (Fe-S cluster-binding ATPase)
- MTO1 (tRNA modification protein MTO1)
- ISU1 (iron-binding protein ISU1)
- TRM9 (tRNA (carboxymethyluridine(34)-5-O)-methyltransferase)
- NCS2 (Ncs2p)
- ELP6 (Elongator subunit ELP6)
- CFD1 (iron-sulfur cluster assembly protein CFD1)
- NFS1 (cysteine desulfurase)
- IKI3 (Elongator subunit IKI3)
- CIA1 (iron-sulfur cluster assembly protein CIA1)
- KTI11 (Kti11p)
- URM1 (ubiquitin-related modifier URM1)
- SAP190 (Sap190p)
- NCS6 (Ncs6p)
- TUM1 (thiosulfate sulfurtransferase)
- ISU2 (putative iron-binding protein ISU2)
- MSS1 (Mss1p)
- SAP185 (Sap185p)
- SLM3 (tRNA-5-taurinomethyluridine 2-sulfurtransferase)
- ELP2 (Elongator subunit ELP2)
- HRR25 (serine/threonine protein kinase HRR25)
- SIT4 (type 2A-related serine/threonine-protein phosphatase SIT4)
- ATS1 (Ats1p)
- ELP4 (Elongator subunit ELP4)
- UBA4 (Uba4p)
- KTI12 (Kti12p)
- ELP3 (Elongator subunit ELP3)

Set: tRNA wobble uridine modification (GO:0002098)
